Organism: Mus musculus
Source: Enrichr library MGI Mammalian Phenotype Level 4 2024
Set type: genes associated with a phenotype
Resource: http://www.informatics.jax.org/

Genes (95):
- Fuz (fuzzy planar cell polarity protein)
- Ubn2 (ubinuclein 2)
- Papss2 (3'-phosphoadenosine 5'-phosphosulfate synthase 2)
- Frem2 (Fras1 related extracellular matrix protein 2)
- Ptpn11 (protein tyrosine phosphatase, non-receptor type 11)
- Mgat2 (mannoside acetylglucosaminyltransferase 2)
- Ror2 (receptor tyrosine kinase-like orphan receptor 2)
- Hoxa3 (homeobox A3)
- Lrig1 (leucine-rich repeats and immunoglobulin-like domains 1)
- Axin2 (axin 2)
- Xylt1 (xylosyltransferase 1)
- Tuba1a (tubulin, alpha 1A)
- Gnptab (N-acetylglucosamine-1-phosphate transferase, alpha and beta subunits)
- Pcsk5 (proprotein convertase subtilisin/kexin type 5)
- Chrnb1 (cholinergic receptor nicotinic beta 1 subunit)
- Fos (Fos proto-oncogene, AP-1 transcription factor subunit)
- Col27a1 (collagen, type XXVII, alpha 1)
- Gatad2b (GATA zinc finger domain containing 2B)
- Nxn (nucleoredoxin)
- Pkdcc (protein kinase domain containing, cytoplasmic)
- Xpot (exportin, tRNA (nuclear export receptor for tRNAs))
- Slc35d1 (solute carrier family 35 (UDP-glucuronic acid/UDP-N-acetylgalactosamine dual transporter), member D1)
- Col11a1 (collagen, type XI, alpha 1)
- Ep300 (E1A binding protein p300)
- Lrrk1 (leucine-rich repeat kinase 1)
- Fgfr2 (fibroblast growth factor receptor 2)
- Kras (Kras proto-oncogene, GTPase)
- Hras (Hras proto-oncogene, GTPase)
- Disp1 (dispatched RND transporter family member 1)
- Clps (colipase, pancreatic)
- Mthfd2 (methylenetetrahydrofolate dehydrogenase (NAD+ dependent), methenyltetrahydrofolate cyclohydrolase)
- Hand2 (heart and neural crest derivatives expressed 2)
- Zfp414 (zinc finger protein 414)
- Kdm3b (KDM3B lysine (K)-specific demethylase 3B)
- Slc26a2 (solute carrier family 26 (sulfate transporter), member 2)
- Hesx1 (homeobox gene expressed in ES cells)
- Med13l (mediator complex subunit 13-like)
- Gtf2ird1 (general transcription factor II I repeat domain-containing 1)
- Pgap1 (post-GPI attachment to proteins 1)
- Ndst1 (N-deacetylase/N-sulfotransferase (heparan glucosaminyl) 1)
- Ebf2 (early B cell factor 2)
- Hbs1l (Hbs1-like (S. cerevisiae))
- Msx1 (msh homeobox 1)
- Focad (focadhesin)
- Kmt2a (lysine (K)-specific methyltransferase 2A)
- Tmem94 (transmembrane protein 94)
- Mllt10 (myeloid/lymphoid or mixed-lineage leukemia; translocated to, 10)
- Rbm45 (RNA binding motif protein 45)
- Itgb1 (integrin beta 1 (fibronectin receptor beta))
- Tmem132a (transmembrane protein 132A)
- Pcgf3 (polycomb group ring finger 3)
- Slc25a1 (solute carrier family 25 (mitochondrial carrier, citrate transporter), member 1)
- Gata3 (GATA binding protein 3)
- Cbs (cystathionine beta-synthase)
- Cdk13 (cyclin dependent kinase 13)
- Hmox1 (heme oxygenase 1)
- Foxi3 (forkhead box I3)
- Gli3 (GLI-Kruppel family member GLI3)
- Ids (iduronate 2-sulfatase)
- Gusb (glucuronidase, beta)
- Cacna1s (calcium channel, voltage-dependent, L type, alpha 1S subunit)
- Slc27a4 (solute carrier family 27 (fatty acid transporter), member 4)
- Tbc1d32 (TBC1 domain family, member 32)
- Tmem107 (transmembrane protein 107)
- Pax6 (paired box 6)
- Kif1b (kinesin family member 1B)
- Rexo1 (REX1, RNA exonuclease 1)
- Wdr11 (WD repeat domain 11)
- Ube3b (ubiquitin protein ligase E3B)
- B9d1 (B9 protein domain 1)
- Otx2 (orthodenticle homeobox 2)
- Gabpa (GA repeat binding protein, alpha)
- Pds5b (PDS5 cohesin associated factor B)
- Trpm6 (transient receptor potential cation channel, subfamily M, member 6)
- Ptov1 (prostate tumor over expressed gene 1)
- Wdfy3 (WD repeat and FYVE domain containing 3)
- Cdk20 (cyclin dependent kinase 20)
- Apaf1 (apoptotic peptidase activating factor 1)
- Tfap2a (transcription factor AP-2, alpha)
- Sppl3 (signal peptide peptidase 3)
- Ednra (endothelin receptor type A)
- Raf1 (Raf1 proto-oncogene, serine/threonine kinase)
- Gdf11 (growth differentiation factor 11)
- Rab34 (RAB34, member RAS oncogene family)
- Lztr1 (leucine-zipper-like transcriptional regulator, 1)
- Dnmt3b (DNA methyltransferase 3B)
- Shroom3 (shroom family member 3)
- Enkur (enkurin, TRPC channel interacting protein)
- TP63
- Amt (aminomethyltransferase)
- Abca12 (ATP-binding cassette, sub-family A member 12)
- Tbx1 (T-box 1)
- Tacc3 (transforming, acidic coiled-coil containing protein 3)
- Bcl11b (B cell leukemia/lymphoma 11B)
- Snx3 (sorting nexin 3)

Gene list: Abnormal Facial Morphology MP:0003743
